# PMC8563320-noab102 Suppl Supplementary Table S3.Xlsx-Intersect-Down-Regulated Gene

Organism: Homo sapiens
Source: Enrichr library Rummagene signatures
Set type: gene sets mined from supplementary tables of open-access papers
Resource: https://rummagene.com/

Labelled down (27):
SPARCL1, IER2, CGB3, RNASE1, CCL4, HLA-DRA, SRGN, CCL2, CCL3L3, CCL3, CCL18, LHB, CGB5, NPY, CGB7, GAL, CCL4L2, MRC1, CGB2, NUPR2, CCL4L1, CGB8, ID1, CGB1, ARHGAP36,
CCL3L1, SCGN

Study: PMC8563320
